Gene set: PMC3644282-1471-2164-14-110-S3.xls-Contextual Gene Set TCGA-GBM-IRF6 IRF6
Species: Homo sapiens
Database: Enrichr library Rummagene transcription factors
Study: PMC3644282
Set type: gene sets mined from supplementary tables of open-access papers
Resource: https://rummagene.com/

Genes (177):
AIMP1, TET2, CFAP161, BIRC6, TMCC3, RDH16, HNRNPA1L2, ALDH6A1, MRFAP1L1, ARHGEF12, GNG10, SMARCC2, CSH1, MYCBPAP, WFDC2, SCAF8, NANOG, MED31, TMEM45A, NCAPH, TMEM40, SSX4B, MBOAT2, CLCA1, TAS2R16,
CDK2, GH1, MPV17, MASP2, PYGO2, SLC35A1, ZDHHC2, KLHL23, OLR1, NANOGP1, HNRNPA1, NDUFB7, HACD4, AK8, CUL4B, ARHGEF18, C2CD4B, ARVCF, SSX5, DZIP3, SNAPC3, SSX8P, RAD23A, KIF2C, MRFAP1,
AP1M2, MCRS1, DIP2B, BEND7, FBXL3, ZNF507, EFCAB11, CALCR, KLF4, SSX9P, MKRN3, CENPK, ASB8, ADAMTS1, COMMD1, LY6G6C, SUGP1, SSX3, ST8SIA2, SSB, TASOR2, UTP11, IPMK, UBE2Q2, ZFR,
TMEM43, PLRG1, MDH2, TM4SF5, CSK, MYH14, THEM5, TEX10, KDM6B, MED21, SAFB, RHAG, SSX4, KLRC2, FAH, TMPRSS13, MED16, KLRC4, KDF1, SSX1, IRAK3, PCDHGB8P, TAS2R4, LMNB2, GJB1,
DAB1, C1GALT1C1, MTF1, SSX2B, FOXB1, TMEM119, NANOGP8, BPNT1, PDILT, HNRNPA1L3, DBF4, VPS39, THUMPD1, ARHGAP26, EN2, BLOC1S6, GPR42, MPEG1, CPA6, RTKN2, TNKS2, OSTF1, FOXK1, BSND, ATG2A,
BACH2, COX7B, STYXL1, BRSK2, TMEM184A, PAFAH1B3, CRYBG2, TOR1A, TRIM33, GRIK3, KLK11, FOSL2, RCAN3, ZMAT1, BFSP2, FFAR3, ATXN2L, ADGRL1, GDAP1L1, MDN1, CSHL1, DHX58, LTBR, NKTR, KRT7,
ZFP37, CD209, TUG1, N4BP1, SSX7, EPN1, SSX6P, SSX2, EVX1, CCNE2, GNPDA1, CACTIN, GH2, GP1BB, RASL11A, DDIT4L, SLC25A24, CSH2, EFHC1, FAS, PANX1, TMPRSS4, P2RX1, IYD, VASN,
RACGAP1, OR1B1
